# PRASTERONE

Organism: Homo sapiens
Source: DGIdb

Targets (18):
- AR (androgen receptor): DTC, TTD, TdgClinicalTrial
- CYP3A4 (cytochrome P450 family 3 subfamily A member 4): DTC
- SLC2A4 (solute carrier family 2 member 4): NCI
- PIK3CA (phosphatidylinositol-4,5-bisphosphate 3-kinase catalytic subunit alpha): NCI
- CCN2 (cellular communication network factor 2): NCI
- GAL (galanin and GMAP prepropeptide): NCI
- GFAP (glial fibrillary acidic protein): NCI
- G6PD (glucose-6-phosphate dehydrogenase): TTD
- TH (tyrosine hydroxylase): NCI
- BIRC5 (baculoviral IAP repeat containing 5): NCI
- ABCG2 (ATP binding cassette subfamily G member 2 (JR blood group)): NCI
- PIK3CB (phosphatidylinositol-4,5-bisphosphate 3-kinase catalytic subunit beta): NCI
- BAX (BCL2 associated X, apoptosis regulator): NCI
- TARDBP (TAR DNA binding protein): DTC
- IRS1 (insulin receptor substrate 1): NCI
- MAPK3 (mitogen-activated protein kinase 3): NCI
- NOS1 (nitric oxide synthase 1): NCI
- IL2 (interleukin 2): NCI
